Organism: Homo sapiens
Source: Harmonizome dataset CTD Gene-Chemical Interactions
Set type: chemical
Association: gene-chemical associations by manual literature curation
Measurement: association by literature curation

Genes (13):
BAX, BCL2, BCL2A1, BCL2L1, BID, CASP2, CASP3, CASP7, CASP8, CASP9, CDKN1A, PARP1, RB1

Set: carboxycinnamic acid bishydroxamide
Link: http://ctdbase.org/detail.go?type=chem&acc=C111238
